Pathway: esomeprazole pharmacodynamics pathway
Species: Homo sapiens
Database: Rat Genome Database Pathway Ontology annotations
Description: The pathway of esomeprazole-target interaction and of the biochemical or physiological responses to drug. Esomeprazole is a compound in the class of proton pump inhibitors used in the treatment of acid-related disorders. Genetic variations can cause differences in the response of the organism to the drug.
Identifier: PW:0002184
Parent terms: is a esomeprazole drug pathway
Evidence codes: EXP inferred from experiment

Genes annotated directly: EXP from SMPDB (11):
- ATP4A (ATPase H+/K+ transporting subunit alpha)
- ATP4B (ATPase H+/K+ transporting subunit beta)
- CA1 (carbonic anhydrase 1)
- CCKBR (cholecystokinin B receptor)
- CHRM3 (cholinergic receptor muscarinic 3)
- CLIC2 (CLIC family member 2)
- GAST (gastrin)
- HRH2 (histamine receptor H2)
- SLC26A3 (solute carrier family 26 member 3)
- SST (somatostatin)
- SSTR4 (somatostatin receptor 4)
